negative regulation of chondrocyte proliferation
Rattus norvegicus, Gene Ontology annotations

Any process that stops, prevents, or reduces the frequency, rate or extent of the multiplication or reproduction of chondrocytes by cell division, resulting in the expansion of their population. A chondrocyte is a polymorphic cell that forms cartilage.

Identifier: GO:1902731
Synonyms: down regulation of cartilage cell proliferation; down regulation of chondrocyte cell proliferation; down regulation of chondrocyte proliferation; down-regulation of cartilage cell proliferation; down-regulation of chondrocyte cell proliferation; down-regulation of chondrocyte proliferation
Parent terms: is a negative regulation of cell population proliferation
Regulates: negatively regulates chondrocyte proliferation
Aspect: biological process
Evidence codes: ISO sequence orthology; ISS sequence or structural similarity

Genes annotated directly (5):
- Bmpr2 (bone morphogenetic protein receptor type 2): involved in, ISO
- Dspp (dentin sialophosphoprotein): acts upstream of or within, ISO
- Smad7 (SMAD family member 7): involved in, ISO
- Ccn3 (cellular communication network factor 3): involved in, ISS; ISO
- Mir21 (microRNA 21): involved in, ISO
